Organism: Homo sapiens
Source: Enrichr library Rare Diseases AutoRIF Gene Lists
Set type: genes associated with a disease
Resource: https://amp.pharm.mssm.edu/geneshot/

Genes (72):
ABO, RHO, EBP, RRM2B, TUBB6, SOX9, CFP, SNAP29, TUBA1A, PLP1, TIFAB, RYR1, REV3L, SCD, MPZ, GATA2, TIFA, SOX10, TUBB3, OPA1, CHAT, BASP1, BAD, SCT, C7,
TSC2, KLF15, POLG, SCTR, DCC, HOXB1, SQSTM1, PELO, SLCO2A1, PODXL2, TUBB2B, STAC3, FOXL2, RYR3, MAG, AIDA, TSC1, MRC1, MOS, EGR2, SOX14, MECP2, CARS1, COIL, SOD1,
CRAT, PLXND1, TNFRSF1A, L1CAM, UGT1A3, SRY, CDX2, PBX1, RYR2, MYMK, TNF, MMUT, HOXA1, MAL, UGT1A7, FGF9, FOXC2, PHOX2A, NEUROG1, SALL4, UGT1A1, KIF21A

Set: Charlie M syndrome
